Curated Gene Ontology annotations of one organism
Evidence codes: IDA direct assay

choloylglycine hydrolase activity (molecular function, GO:0045302)
- B6U56_02880 (Choloylglycine hydrolase/NAAA C-terminal domain-containing protein): enables, IDA PMID:23064348

Organism: Ligilactobacillus salivarius
